Organism: Drosophila melanogaster
Source: FlyEnrichr library GO Biological Process GeneRIF
Set type: genes linked to the term through PubMed papers that mention both

Genes (12):
asp Cap-H2 CycA ens Klp10A MRG15 mud Patronin Pc san Top2 vtd

Set: regulation of chromosome segregation (GO:0051983)
